# Halitosis

Organism: Homo sapiens
Source: DisGeNET, all sources
Class: Sign or Symptom

Score 0.3 or more (1):
- SELENBP1 (selenium binding protein 1)

Score 0.1 to 0.3 (46):
- CFTR (CF transmembrane conductance regulator)
- DNAH5 (dynein axonemal heavy chain 5)
- DRC4 (dynein regulatory complex subunit 4)
- MAT1A (methionine adenosyltransferase 1A)
- RPGR (retinitis pigmentosa GTPase regulator)
- SCNN1A (sodium channel epithelial 1 subunit alpha)
- SCNN1B (sodium channel epithelial 1 subunit beta)
- SCNN1G (sodium channel epithelial 1 subunit gamma)
- SPAG1 (sperm associated antigen 1)
- OFD1 (OFD1 centriole and centriolar satellite protein)
- DNAH11 (dynein axonemal heavy chain 11)
- CCNO (cyclin O)
- DNAAF11 (dynein axonemal assembly factor 11)
- DNAH1 (dynein axonemal heavy chain 1)
- DNAI1 (dynein axonemal intermediate chain 1)
- STK36 (serine/threonine kinase 36)
- NME8 (NME/NM23 family member 8)
- ZMYND10 (zinc finger MYND-type containing 10)
- HYDIN (HYDIN axonemal central pair apparatus protein)
- DNAAF5 (dynein axonemal assembly factor 5)
- CCDC40 (coiled-coil domain 40 molecular ruler complex subunit)
- ODAD2 (outer dynein arm docking complex subunit 2)
- DNAAF2 (dynein axonemal assembly factor 2)
- CFAP298 (cilia and flagella associated protein 298)
- DNAI2 (dynein axonemal intermediate chain 2)
- ODAD4 (outer dynein arm docking complex subunit 4)
- DNAL1 (dynein axonemal light chain 1)
- RSPH3 (radial spoke head 3)
- CFAP300 (cilia and flagella associated protein 300)
- DRC2 (dynein regulatory complex subunit 2)
- RSPH1 (radial spoke head component 1)
- DRC1 (dynein regulatory complex subunit 1)
- ODAD1 (outer dynein arm docking complex subunit 1)
- LRRC56 (leucine rich repeat containing 56)
- ODAD3 (outer dynein arm docking complex subunit 3)
- DNAAF1 (dynein axonemal assembly factor 1)
- DNAAF6 (dynein axonemal assembly factor 6)
- DNAAF4 (dynein axonemal assembly factor 4)
- RSPH9 (radial spoke head component 9)
- GAS2L2 (growth arrest specific 2 like 2)
- CCDC39 (coiled-coil domain 39 molecular ruler complex subunit)
- MCIDAS (multiciliate differentiation and DNA synthesis associated cell cycle protein)
- RSPH4A (radial spoke head component 4A)
- DNAAF3 (dynein axonemal assembly factor 3)
- DNAJB13 (DnaJ heat shock protein family (Hsp40) member B13)
- DNAAF19 (dynein axonemal assembly factor 19)

Score below 0.1, mostly text-mined (1):
SMO

UMLS: C0018520
